Phenotype: adult antennal nerve
Species: Drosophila melanogaster
Database: FlyBase phenotype annotations (phenotypic class, or the anatomical structure affected)
Description: Nerve that carries axons associated with the antenna and upper head capsule to the brain (It et al., 2014). It enters the brain at the level of the dorsal subesophageal zone (Eichler et al., 2024). Near the brain it consists of about 1700-1800 axons (Stocker, 1979; Stocker and Gendre, 1988). Approximately 1100-1200 of these are sensory fibers from the third antennal segment, mainly axons from olfactory receptor neurons that project to the antennal lobe ventrally, at its antero-ventral corner (Stocker, 1979; Stocker and Gendre, 1988; Kamikouchi et al., 2006). The remaining 500-600 fibers stem mainly from Johnston's organ neurons and mechanosensory sensilla of the anterior head capsule, which target neuropil domains outside of the antennal lobe, including the antennal mechanosensory and motor center (Stocker, 1979; Kamikouchi et al., 2006). A few fibers from this nerve project to the gnathal ganglion and the ventrolateral protocerebrum (Ito et al., 2014).
Identifier: FBbt:00003980
Synonyms: AN; AntNv
Parent terms: is a antennal nerve; part of adult head; part of adult peripheral nervous system

Genes whose perturbation gives this phenotype (18):
- nompC (no mechanoreceptor potential C): nompC<a1> PMID:10934246
- lz (lozenge): lz<3> PMID:3129325
- rempA (reduced mechanoreceptor potential A): rempA<1> PMID:10934246
- ato (atonal): ato<1> PMID:9189759; ato<1> PMID:10934246
- nompF: nompF<1> PMID:10934246
- nompE: nompE<1> PMID:10934246
- tilB (touch insensitive larva B): tilB<1> PMID:10934246; tilB<2> PMID:10934246
- nompB (no mechanoreceptor potential B): nompB<2> PMID:10934246; nompB<3> PMID:10934246; nompB<1> PMID:10934246
- unc (uncoordinated): unc<25> PMID:10934246
- Oseg4 (Outer segment 4): Oseg4<1> PMID:29983040
- nompI: nompI<1> PMID:10934246
- gig (gigas): gig<109> (somatic clone) PMID:11487649
- uncl (uncoordinated-like): uncl<unspecified> PMID:10934246
- rempD (reduced mechanoreceptor potentials D): rempD<1> PMID:10934246
- nompA (no mechanoreceptor potential A): nompA<1> PMID:10934246; nompA<2> PMID:10934246
- nompJ: nompJ<1> PMID:10934246
- dock (dreadlocks): dock<04723> (P-stage) PMID:12588847
- btv (beethoven): btv<1> PMID:10934246
